Organism: Homo sapiens
Source: Harmonizome dataset Pathway Commons Protein-Protein Interactions
Set type: interacting protein
Association: protein-protein associations from low-throughput or high-throughput protein-protein interaction data
Measurement: association by data aggregation

Genes (507):
DUSP3, PDCD4, ARCN1, CPNE3, SEC31A, STX12, ARL1, STAG1, ERLIN1, STARD5, SNX14, EXOC5, STX5, VPS4B, CCDC50, BIN1, CNPY3, ARHGAP8, PLEK2, XPOT, PDCD6, STX3, UCHL3, LAMP1, GIGYF2,
ANXA4, UNC93B1, VPS33B, ATM, WASF2, ZFPL1, PSEN1, PHB1, USH1C, CDK2, PDIA3, ECSIT, ARHGAP35, CSNK1A1, RAB10, ITSN2, FTO, ANXA11, ANXA5, RHEB, GPRC5A, BAZ1A, STAT1, EMD, TFRC,
PRKAB1, VAMP8, CADPS2, ATP6V1B2, RASL11A, COG4, COPB2, VPS26A, VPS37B, GBF1, SEPTIN11, RAB14, RAPGEF4, PPP5C, GNAS, IQGAP3, STX17, RIF1, AGK, VAPA, RAB3GAP1, DIDO1, HCFC1, CHD3, PIK3C2B,
MAP2K4, RACGAP1, MAPK1, TPX2, DOCK5, EPS8, GNB1, PLA2G4B, CLTA, HOOK1, ANXA3, AP3D1, EPHA2, TLN2, STOML2, EXOC6, RAB9A, CDK4, RAB6A, SCAMP3, SNAP23, ARL8A, RAC1, RAB18, SKP1,
SHB, RACK1, GRWD1, PPP2CA, MOSPD2, AP2A1, TRAPPC4, SNPH, SEC23A, RAB35, MYO7B, USP9X, SCARB2, KIF5B, CCND1, NAGK, LDHA, RABL6, BCAP29, SMAD2, SCAMP1, CSNK2A2, GAA, AP1G1, BLOC1S5,
KLC1, SEPTIN14, CHMP5, UHRF1, ARAP1, RABEP1, PGAM5, YWHAB, PIN1, TAP2, EHD1, RAB5A, RHOT2, ANXA2, COPZ1, IQGAP1, RAB17, EPS8L2, FGD4, TXLNA, STARD10, RHOA, CHMP1B, ANXA6, UBC,
GNA11, RTN3, SORD, KIF20B, MYH9, SMC2, DOCK1, PPP1CB, SNX4, TRRAP, SNX13, KLC2, ZWINT, IST1, RAB5C, PPP1R9B, KIFC1, PIK3R1, DNMBP, SEC22B, MAPK3, AP1M2, EIF2B4, LIN7C, RINT1,
ACAP2, SEPTIN7, GLYR1, NRBP1, NCAPG, SEL1L, VAC14, STAMBPL1, RANBP1, ATG5, ATP6V1G1, HTT, ATP6V0D1, EXOC2, CTNND1, NUP50, GSK3B, VPS25, EXOC1, ASAH1, RAP1A, RRAS2, BRCA2, TEC, MAPK14,
ATP6V0C, ELMO3, BCAP31, NSMCE3, GNAI1, TXLNG, SPTBN1, SCP2, CAPN1, CDK5, CSE1L, WASHC2A, TOM1, CDC5L, VPS29, IPCEF1, PRAF2, RALA, RSU1, ULK3, GDI2, GRIPAP1, SMC3, MVP, RAB21,
PLEKHH1, SNX3, NUDC, CHP1, PLEKHA2, SYNJ2BP, AIDA, DST, MTOR, LMO7, CDKN1A, COPE, RAP2B, FNBP1L, ERLIN2, ATP6V1A, FLOT1, RABAC1, IQGAP2, EHD4, PTP4A1, SLC30A9, SNX1, USP8, VPS18,
ANXA7, PPP1CA, ADRM1, SEPTIN9, RAB11B, MAD2L1, RPL23, TAP1, KYNU, VTI1A, ATP6V1C1, ARL6IP1, RAD51, NAPG, EIF2D, DYNC1LI2, ERGIC1, EIF2B2, SDF4, EIF5A, NSF, SEPTIN2, PTK2, ANXA1, SLC25A33,
RAB8A, PITPNA, SYK, EIF6, SWAP70, TRIM28, DIAPH1, PLEKHG3, RAN, DGKQ, AP2B1, RAB43, VPS28, SNX12, CHMP2A, CDK1, URGCP, RAB13, GNL3, TAGLN2, USE1, GOSR1, PDS5B, DCTN2, CKAP5,
STXBP3, CNN2, ABCB1, PRKCD, RPS6KA5, EXOC8, CACYBP, ABR, MAPK8, SCFD2, CHORDC1, PRKAR2A, HGS, PPP4R3A, RAP1GDS1, ARF1, HLA-C, COPG1, CENPV, XPO7, CHD4, TCEA1, GNS, TENT5A, STAM,
DYNC1I2, RAB23, VPS16, LRCH4, SEPTIN8, VAMP7, VIPAS39, FRMPD3, ATP6V1H, ATP6V1C2, RAB5B, LDHAL6B, EIF2B1, STXBP2, COMMD3, NIBAN2, EXOC7, EPS8L3, RALB, CDC42BPB, ATP6V1D, ILKAP, VAV2, TRAPPC3, SFT2D3,
ZFYVE1, MYOF, GOLIM4, SNF8, RHOT1, TLN1, MCM2, VPS35, LRP10, VPS33A, TJP1, PRKDC, CLTC, TNFAIP8, VAMP3, RMND1, SEC61A1, DYNC1H1, GOSR2, OSBPL10, ACOT11, AHNAK, SNX2, XPO4, FLNB,
SMC4, ALDH9A1, PPP1R7, CFL1, VPS4A, ANXA9, CPNE1, TM9SF1, CDIPT, SEPTIN10, STX16, CISD2, KLC4, ARL2, CSNK2B, SMC1A, MAPRE1, TMED10, SEC61B, SMAD4, SYNE2, COG3, H2BC15, ZW10, CAPZB,
GOLPH3, PLIN3, RANGAP1, TP53BP2, PLS1, EXOC4, CHMP1A, TBC1D4, CAB39, EIF2B5, SGK3, GOPC, PITPNB, EIF2B3, AKT1S1, RAB19, PLEKHF2, OSBP, VAPB, MAPKAPK3, COPB1, BARD1, BET1, PLEKHA7, PDS5A,
CTNNB1, MAPK7, PRKAG1, SAR1A, HNF4A, PLEKHA5, TRIM24, STX4, PKN2, PTPN1, LGMN, SCAMP2, DNM2, NRAS, STX18, MARK2, RIMS1, DOCK6, PLA2G4A, VCP, CDC42, SCFD1, LGR5, RAB1A, HSPA1B,
ARHGEF10L, EPB41L2, RSF1, SUMO2, NRF1, WASL, PLEC, ATP6V1E1, GNAI2, RBX1, RAB33B, MAPK8IP3, STEAP3, ERGIC3, KIF4A, VPS51, GRB2, VTA1, PEPD, SPECC1L, ARF4, TJP2, PHB2, PPM1A, SACM1L,
JAK1, PDCD6IP, RAB7A, ATG7, SNX5, VASP, ANKRD11, EXOC3, VPS36, ACTN4, CALR, SMS, ASPSCR1, GDA, STAT3, ZWILCH, KIF1A, KIF2A, RABL3, MAP2K3, ADAM10, RAB2A, DCTN3, CANX, BLOC1S6,
GNAI3, PTN, SIGMAR1, RANBP17, BAZ1B, CASK, DGKK

Set: BCCIP
BRCA2 and CDKN1A interacting protein. This gene product was isolated on the basis of its interaction with BRCA2 and p21 proteins. It is an evolutionarily conserved nuclear protein with multiple interacting domains. The N-terminal half shares moderate homology with regions of calmodulin and M-calpain, suggesting that it may also bind calcium. Functional studies indicate that this protein may be an important cofactor for BRCA2 in tumor suppression, and a modulator of CDK2 kinase activity via p21. This protein has also been implicated in the regulation of BRCA2 and RAD51 nuclear focus formation, double-strand break-induced homologous recombination, and cell cycle progression. Multiple transcript variants encoding different isoforms have been described for this gene. [provided by RefSeq, Jul 2008] (NCBI Entrez Gene Database, 56647)
Link: http://www.ncbi.nlm.nih.gov/gene/56647
